Organism: Mus musculus (genes given as human orthologs)
Source: Harmonizome dataset MPO Gene-Phenotype Associations
Set type: phenotype
Association: gene-phenotype associations from phenotyping studies of knockout mice
Measurement: association by various assays depending on phenotype

Genes (46):
ANKH, BMP7, CHD7, DLX1, DLX2, DLX5, DLX6, DUSP6, ECE1, EDNRA, EMX2, EYA1, FBXO11, FGFR1, FGFR3, FOXC2, FOXI3, GBX2, GDF6, GSC, HAND2, HAPLN1, HMX1, HOXA1, HOXA2,
ISL1, MSX1, NAGLU, NKX3-2, NOG, OTX2, PAX8, PBX1, PITX1, POU3F3, POU3F4, PRKRA, PRRX1, RARA, ROR2, SIX1, TBX1, TCOF1, TFAP2A, TNFRSF11B, TSHZ1

Set: abnormal middle ear ossicle morphology
any structural anomaly of the three small bones of the middle ear (Mammalian Phenotype Ontology, MP_0005105)
Link: http://www.informatics.jax.org/searches/Phat.cgi?id=MP:0005105
